# Carcinoma, Lung, Non-Small-Cell

Organism: Homo sapiens
Source: miEAA, HMDD precursor

microRNAs (235):
hsa-mir-29a, hsa-mir-125b-2, hsa-mir-543, hsa-mir-4317, hsa-mir-130a, hsa-let-7e, hsa-mir-212, hsa-mir-196a-2, hsa-mir-661, hsa-mir-1207, hsa-mir-376a-1, hsa-mir-221, hsa-mir-590, hsa-mir-143, hsa-mir-149, hsa-mir-379, hsa-mir-1-2, hsa-mir-223, hsa-mir-497, hsa-mir-577, hsa-let-7g, hsa-mir-1271, hsa-mir-33a, hsa-mir-200c, hsa-mir-136,
hsa-mir-599, hsa-mir-421, hsa-mir-125b-1, hsa-mir-203a, hsa-mir-361, hsa-mir-199a-1, hsa-mir-127, hsa-mir-187, hsa-mir-27b, hsa-mir-520b, hsa-mir-378a, hsa-mir-758, hsa-mir-34a, hsa-mir-495, hsa-mir-1-1, hsa-mir-34b, hsa-mir-338, hsa-let-7b, hsa-mir-199a-2, hsa-mir-539, hsa-mir-29c, hsa-mir-1246, hsa-mir-570, hsa-mir-342, hsa-mir-372,
hsa-mir-3127, hsa-mir-124-3, hsa-mir-93, hsa-mir-196b, hsa-mir-137, hsa-let-7i, hsa-mir-134, hsa-mir-224, hsa-mir-7-3, hsa-mir-373, hsa-mir-494, hsa-mir-9-3, hsa-mir-96, hsa-mir-195, hsa-mir-451b, hsa-mir-151a, hsa-mir-422a, hsa-mir-122, hsa-mir-214, hsa-mir-330, hsa-mir-939, hsa-mir-196a-1, hsa-mir-1179, hsa-mir-22, hsa-mir-33b,
hsa-mir-198, hsa-mir-216b, hsa-mir-199b, hsa-mir-10a, hsa-mir-200a, hsa-mir-628, hsa-mir-132, hsa-mir-370, hsa-mir-124-2, hsa-mir-206, hsa-mir-411, hsa-mir-451a, hsa-mir-92b, hsa-mir-135a-1, hsa-let-7a-2, hsa-mir-222, hsa-mir-520a, hsa-mir-218-1, hsa-mir-205, hsa-mir-15a, hsa-mir-148b, hsa-mir-23a, hsa-mir-585, hsa-mir-424, hsa-mir-124-1,
hsa-let-7a-3, hsa-mir-30b, hsa-mir-186, hsa-mir-486-1, hsa-mir-489, hsa-mir-635, hsa-mir-95, hsa-mir-16-2, hsa-mir-182, hsa-mir-30d, hsa-mir-148a, hsa-mir-15b, hsa-let-7a-1, hsa-mir-155, hsa-mir-375, hsa-mir-144, hsa-mir-184, hsa-mir-575, hsa-mir-21, hsa-mir-26b, hsa-let-7c, hsa-mir-101-2, hsa-mir-135a-2, hsa-mir-193a, hsa-mir-154,
hsa-mir-377, hsa-mir-34c, hsa-mir-125a, hsa-mir-374a, hsa-mir-10b, hsa-mir-197, hsa-mir-760, hsa-mir-1290, hsa-mir-30e, hsa-mir-100, hsa-mir-139, hsa-mir-98, hsa-mir-32, hsa-mir-1228, hsa-let-7d, hsa-mir-181a-2, hsa-mir-502, hsa-mir-483, hsa-mir-499a, hsa-mir-29b-1, hsa-mir-138-1, hsa-mir-152, hsa-mir-204, hsa-mir-1304, hsa-mir-520e,
hsa-mir-135b, hsa-mir-20b, hsa-mir-200b, hsa-mir-449a, hsa-mir-325, hsa-mir-7-2, hsa-mir-145, hsa-mir-541, hsa-mir-17, hsa-mir-874, hsa-mir-210, hsa-mir-485, hsa-mir-140, hsa-mir-708, hsa-mir-340, hsa-mir-429, hsa-mir-500a, hsa-mir-150, hsa-mir-18a, hsa-mir-302b, hsa-mir-613, hsa-mir-31, hsa-mir-4782, hsa-mir-452, hsa-mir-133b,
hsa-mir-23b, hsa-let-7f-5p, hsa-let-7a-5p, hsa-mir-126, hsa-mir-7-1, hsa-mir-3940, hsa-mir-519d, hsa-mir-509-1, hsa-mir-1258, hsa-mir-296, hsa-mir-675, hsa-mir-542, hsa-mir-193b, hsa-mir-29b-2, hsa-mir-382, hsa-mir-662, hsa-mir-761, hsa-mir-367, hsa-mir-301a, hsa-mir-20a, hsa-mir-328, hsa-mir-107, hsa-mir-30a, hsa-mir-185, hsa-mir-574,
hsa-mir-99a, hsa-mir-381, hsa-mir-625, hsa-mir-146a, hsa-mir-183, hsa-mir-449b, hsa-mir-192, hsa-mir-16-1, hsa-mir-520c, hsa-mir-345, hsa-mir-151b, hsa-mir-142, hsa-mir-630, hsa-mir-138-2, hsa-mir-141, hsa-mir-383, hsa-mir-106a, hsa-mir-647, hsa-mir-503, hsa-mir-146b, hsa-mir-218-2, hsa-mir-3619, hsa-mir-592, hsa-mir-191, hsa-mir-320a,
hsa-mir-520d, hsa-mir-326, hsa-mir-101-1, hsa-mir-409, hsa-mir-25, hsa-mir-337, hsa-mir-4293, hsa-mir-27a, hsa-mir-454, hsa-mir-3666
